Disease: corneal endothelial dystrophy
Species: Mus musculus
Database: Alliance of Genome Resources disease annotations
Description: A corneal dystrophy that affects the corneal endothelium and/or the descemet membrane.
Identifier: DOID:0060443
Synonyms: dystrophy of corneal endothelium; endothelial dystrophy
Parent terms: is a corneal dystrophy
Child terms with annotated genes: congenital hereditary endothelial dystrophy of cornea (1); Fuchs' endothelial dystrophy (9)
Evidence codes: IEA electronic annotation

Associated genes (1):
- Prdx3 (peroxiredoxin 3): implicated via orthology, IEA based on PRDX3 (Hsa)

Further genes annotated to more specific terms (9):
Tcf4, Loxhd1, Cdkn1a, Slc4a11, Col8a2, C3, Agbl1, Zeb1, Clu
